Organism: Mus musculus
Source: Gene Ontology annotations
Aspect: biological process
Evidence codes: ISO sequence orthology; ISS sequence or structural similarity

Genes annotated directly (3):
- Gapdh (glyceraldehyde-3-phosphate dehydrogenase): involved in, ISS
- Gm5849 (predicted gene 5849): involved in, ISO
- S100a9 (S100 calcium binding protein A9 (calgranulin B)): involved in, ISO

GO term: peptidyl-cysteine S-trans-nitrosylation
Transfer of a nitric oxide (NO) group from one cysteine residue to another.
Identifier: GO:0035606
Synonyms: cysteine to cysteine nitrosylation; cysteine-to-cysteine transnitrosylation; S-transnitrosylation
Parent terms: is a peptidyl-cysteine S-nitrosylation
